# hydromorphone pharmacodynamics pathway

Organism: Homo sapiens
Source: Rat Genome Database Pathway Ontology annotations
Evidence codes: EXP inferred from experiment

The pathway of hydromorphone-target interaction and of the biochemical or physiological responses to drug. The drug is a mu-receptor agonist whose major effects are on the central nervous system and gastrointestinal tract. Genetic variations can cause differences in the response of the organism to the drug.

Genes annotated directly: EXP from SMPDB (30):
CACNA2D2 POMC GRIN2A ATP1A3 SLC6A4 KCND2 PCSK2 CHRNA4 ATP1B1 SLC6A2 FXYD2 SCN1B SCN10A HTR1A CHRNB2 CACNA1A CACNB1 SLC6A3 ATP1B2 ATP1A2 ATP1B3 DRD1 KCNIP2 ATP1B4 OPRM1
ADRA1A GRIN3A ATP1A1 GRIN1 ATP1A4

Identifier: PW:0002449
Parent terms: is a hydromorphone drug pathway
